GO0005351 sugar:hydrogen symporter activity
Mus musculus, miEAA, miRWalk GO mature

microRNAs (6):
mmu-miR-124-3p, mmu-miR-30e-5p, mmu-miR-122-5p, mmu-miR-15a-5p, mmu-miR-340-5p, mmu-let-7b-5p
